Organism: Xenopus tropicalis
Source: Gene Ontology annotations
Aspect: biological process
Evidence codes: IBA biological aspect of ancestor; IEA electronic annotation; ISS sequence or structural similarity

Genes annotated directly (6):
- myof (myoferlin, gene 1): acts upstream of or within, ISS | involved in, IBA
- LOC100487361 (myoferlin): involved in, IBA
- syt7 (synaptotagmin 7): acts upstream of or within, IEA
- trim72 (tripartite motif containing 72, E3 ubiquitin protein ligase): acts upstream of or within, ISS
- dysfl (dysferlin like): involved in, IBA
- dysf (dysferlin): involved in, IBA

GO term: plasma membrane repair
The resealing of a cell plasma membrane after cellular wounding due to, for instance, mechanical stress.
Identifier: GO:0001778
Parent terms: is a plasma membrane organization; part of wound healing
